GO term: myosin II filament organization
Species: Dictyostelium discoideum
Database: Gene Ontology annotations
Description: A process that is carried out at the cellular level which results in the assembly, arrangement of constituent parts, or disassembly of a bipolar filament composed of myosin II molecules.
Identifier: GO:0031038
Synonyms: myosin II filament organisation
Parent terms: is a myosin filament organization
Child terms with annotated genes: myosin II filament assembly (2); myosin II filament disassembly (7)
Aspect: biological process
Evidence codes: IDA direct assay; IEA electronic annotation; IMP mutant phenotype

Genes annotated directly (4):
- cnrN (C2 tensin-type domain-containing protein): acts upstream of or within, IMP PMID:38940195 | involved in, IEA
- mlcR (Regulatory myosin light chain): involved in, IDA PMID:7806571
- pten (3-phosphatidylinositol 3-phosphatase): acts upstream of or within, IMP PMID:38940195 | involved in, IEA
- vwkA (Alpha kinase family protein): acts upstream of or within, IMP PMID:15728726

Further genes annotated to more specific terms (9):
ak1, gcA, mhkA, mhkB, mhkC, mhkD, pakA, pkbA, sgcA
